# threonyl-tRNA aminoacylation

Organism: Candida parapsilosis CDC317
Source: Gene Ontology annotations
Aspect: biological process
Evidence codes: IEA electronic annotation

The process of coupling threonine to threonyl-tRNA, catalyzed by threonyl-tRNA synthetase. The threonyl-tRNA synthetase is a class-II synthetase. The activated amino acid is transferred to the 3'-OH group of a threonine-accetping tRNA.

Genes annotated directly (1):
- MST1 (threonine--tRNA ligase): acts upstream of or within, IEA

Identifier: GO:0006435
Parent terms: is a tRNA aminoacylation for protein translation
